Organism: Mus musculus
Source: PTMsigDB
Category: kinase substrate sites curated by PhosphoSitePlus

Substrates and sites (1):
- Plk4 (polo like kinase 4): S285; S297; S282; T295; T293; S303; S305; S291; T300; S301; S298; T289; T292

Kinase: PLK4/Plk4
